# glycerophosphoinositol inositolphosphodiesterase activity

Organism: Bos taurus
Source: Gene Ontology annotations
Aspect: molecular function
Evidence codes: IEA electronic annotation

Catalysis of the reaction: H2O + 1-(sn-glycero-3-phospho)-1D-myoinositol = 1D-myo-inositol 1-phosphate + glycerol.

Genes annotated directly (1):
- GDPD2 (glycerophosphodiester phosphodiesterase domain containing 2): enables, IEA

Identifier: GO:0047394
Synonyms: 1,2-cyclic-inositol-phosphate phosphodiesterase activity
Parent terms: is a phosphoric diester hydrolase activity
